Organism: Danio rerio
Source: FishEnrichr library KEGG 2019
Set type: genes taking part in a curated pathway

Genes (86):
pik3cd, inpp5d, plcd3a, itpkca, plcg1, inppl1a, mtmr7a, tpi1b, plcd1b, inpp4ab, plcd3b, ocrl, pi4k2a, sacm1la, itpkb, ipmka, mtmr7b, plce1, inpp4b, inpp5l, pi4kb, si:dkey-266f7.9, ptenb, inpp5kb, tpi1a,
bpnt2, cdipt, pik3c2g, pip5kl1, mtmr8, itpka, pikfyve, plcg2, ippk, mtmr2, pip5k1aa, pik3cg, inpp5b, pip5k1ca, ipmkb, itpkcb, plcb2, synj1, pip4k2aa, inpp5a, inpp5ka, pi4kaa, itpk1a, impa2, plch2a,
inpp5e, mtmr6, plcd4a, fig4a, pik3ca, impa1, pip5k1ab, mtmr1a, mtmr1b, pip4k2ca, pip5k1ba, mtmr4, pip5k1bb, pik3c3, inpp1, pik3c2b, pi4k2b, mtm1, plcb4, sacm1lb, itpk1b, plcb3, mtmr3, pik3cb, si:rp71-17i16.5,
mtmr14, aldh6a1, minpp1b, plcd1a, minpp1a, plch1, ptena, inpp5jb, miox, pik3c2a, inpp5f

Gene set: Inositol phosphate metabolism
